Module: transmembrane transport (SLC cluster) (M154.1)
Species: Homo sapiens
Database: Blood transcription modules (Li and others, 2014)

Genes (17):
FXYD2 NLGN1 PDZK1 SLC13A1 SLC16A4 SLC17A1 SLC17A3 SLC22A11 SLC22A2 SLC28A1 SLC2A2 SLC3A1 SLC5A10 SLC6A12 SLC6A13 SLC7A9 SLCO4C1
